Organism: Homo sapiens
Source: Enrichr library Jensen COMPARTMENTS
Set type: proteins located in a subcellular compartment
Resource: http://compartments.jensenlab.org/

Genes (134):
- ACTN1 (actinin alpha 1)
- ACTR3 (actin related protein 3)
- ADD3 (adducin 3)
- ADGRV1 (adhesion G protein-coupled receptor V1)
- ANKS4B (ankyrin repeat and sterile alpha motif domain containing 4B)
- AQP1 (aquaporin 1 (Colton blood group))
- ATP6V0A4 (ATPase H+ transporting V0 subunit a4)
- ATP7A (ATPase copper transporting alpha)
- ATP8B1 (ATPase phospholipid transporting 8B1)
- B4GALT1 (beta-1,4-galactosyltransferase 1)
- BBS2 (Bardet-Biedl syndrome 2)
- CA4 (carbonic anhydrase 4)
- CAPZA2 (capping actin protein of muscle Z-line subunit alpha 2)
- CD36 (CD36 molecule (CD36 blood group))
- CDH23 (cadherin related 23)
- CDHR2 (cadherin related family member 2)
- CEACAM16 (CEA cell adhesion molecule 16, tectorial membrane component)
- CIB2 (calcium and integrin binding family member 2)
- CLIC1 (CLIC family member 1)
- CLIC5 (CLIC family member 5)
- CLTRN (collectrin, amino acid transport regulator)
- CUBN (cubilin)
- CYBRD1 (cytochrome b reductase 1)
- DAB1 (DAB adaptor protein 1)
- DCDC2 (doublecortin domain containing 2)
- DCXR (dicarbonyl and L-xylulose reductase)
- DNM1L (dynamin 1L)
- DOCK4 (dedicator of cytokinesis 4)
- DRD5 (dopamine receptor D5)
- ELMOD3 (ELMO domain containing 3)
- ENPEP (glutamyl aminopeptidase)
- EPS8 (EGFR pathway substrate 8, signaling adaptor)
- ESPN (espin)
- EZR (ezrin)
- FLII (FLII actin remodeling protein)
- FLNB (filamin B)
- FOLR1 (folate receptor alpha)
- FSCN2 (fascin actin-bundling protein 2, retinal)
- GIPC1 (GIPC PDZ domain containing family member 1)
- GNA12 (G protein subunit alpha 12)
- GNA13 (G protein subunit alpha 13)
- GRXCR1 (glutaredoxin and cysteine rich domain containing 1)
- GRXCR2 (glutaredoxin and cysteine rich domain containing 2)
- HOMER2 (homer scaffold protein 2)
- HSP90AA1 (heat shock protein 90 alpha family class A member 1)
- HSP90AB1 (heat shock protein 90 alpha family class B member 1)
- IDO1 (indoleamine 2,3-dioxygenase 1)
- IFT20 (intraflagellar transport 20)
- ITLN1 (intelectin 1)
- ITPR3 (inositol 1,4,5-trisphosphate receptor type 3)
- KCNK1 (potassium two pore domain channel subfamily K member 1)
- KNCN (kinocilin)
- KPTN (kaptin, actin binding protein)
- LCTL (lactase like)
- LHFPL5 (LHFPL tetraspan subfamily member 5)
- LIMA1 (LIM domain and actin binding 1)
- LOXHD1 (lipoxygenase homology PLAT domains 1)
- LRP2 (LDL receptor related protein 2)
- MKKS (MKKS centrosomal shuttling protein)
- MME (membrane metalloendopeptidase)
- MPP1 (MAGUK p55 scaffold protein 1)
- MYH10 (myosin heavy chain 10)
- MYH14 (myosin heavy chain 14)
- MYH9 (myosin heavy chain 9)
- MYL12B (myosin light chain 12B)
- MYL6 (myosin light chain 6)
- MYO15A (myosin XVA)
- MYO1A (myosin IA)
- MYO1B (myosin IB)
- MYO1C (myosin IC)
- MYO1D (myosin ID)
- MYO1E (myosin IE)
- MYO7A (myosin VIIA)
- MYO7B (myosin VIIB)
- NHERF1 (NHERF family PDZ scaffold protein 1)
- NHERF4 (NHERF family PDZ scaffold protein 4)
- NPC1L1 (NPC1 like intracellular cholesterol transporter 1)
- PAFAH1B1 (platelet activating factor acetylhydrolase 1b regulatory subunit 1)
- PCDH15 (protocadherin related 15)
- PDZD7 (PDZ domain containing 7)
- PDZK1 (PDZ domain containing 1)
- PEMT (phosphatidylethanolamine N-methyltransferase)
- PEX19 (peroxisomal biogenesis factor 19)
- PLEC (plectin)
- PLS1 (plastin 1)
- PTH1R (parathyroid hormone 1 receptor)
- RAC1 (Rac family small GTPase 1)
- RALGDS (ral guanine nucleotide dissociation stimulator)
- RDX (radixin)
- RGS19 (regulator of G protein signaling 19)
- RIPOR2 (RHO family interacting cell polarization regulator 2)
- SCIN (scinderin)
- SHANK2 (SH3 and multiple ankyrin repeat domains 2)
- SI (sucrase-isomaltase)
- SLC11A2 (solute carrier family 11 member 2)
- SLC15A1 (solute carrier family 15 member 1)
- SLC17A3 (solute carrier family 17 member 3)
- SLC22A12 (solute carrier family 22 member 12)
- SLC22A5 (solute carrier family 22 member 5)
- SLC26A3 (solute carrier family 26 member 3)
- SLC26A4 (solute carrier family 26 member 4)
- SLC26A6 (solute carrier family 26 member 6)
- SLC27A4 (solute carrier family 27 member 4)
- SLC2A2 (solute carrier family 2 member 2)
- SLC34A1 (solute carrier family 34 member 1)
- SLC34A2 (solute carrier family 34 member 2)
- SLC34A3 (solute carrier family 34 member 3)
- SLC38A2 (solute carrier family 38 member 2)
- SLC3A1 (solute carrier family 3 member 1)
- SLC46A1 (solute carrier family 46 member 1)
- SLC4A7 (solute carrier family 4 member 7)
- SLC5A1 (solute carrier family 5 member 1)
- SLC5A6 (solute carrier family 5 member 6)
- SLC6A14 (solute carrier family 6 member 14)
- SLC6A18 (solute carrier family 6 member 18)
- SLC6A19 (solute carrier family 6 member 19)
- SLC75A1 (solute carrier family 75 member 1)
- SLC7A9 (solute carrier family 7 member 9)
- SLC9A3 (solute carrier family 9 member A3)
- SOAT2 (sterol O-acyltransferase 2)
- STRC (stereocilin)
- TMC1 (transmembrane channel like 1)
- TMC2 (transmembrane channel like 2)
- TMPRSS15 (transmembrane serine protease 15)
- TPRN (taperin)
- TRPA1 (transient receptor potential cation channel subfamily A member 1)
- TRPM6 (transient receptor potential cation channel subfamily M member 6)
- TSPEAR (thrombospondin type laminin G domain and EAR repeats)
- TWF2 (twinfilin actin binding protein 2)
- USH1C (USH1 protein network component harmonin)
- USH2A (usherin)
- VCL (vinculin)
- VIL1 (villin 1)
- WHRN (whirlin)

Gene list: Cluster of actin-based cell projections
